Disease: basal ganglia calcification
Species: Homo sapiens
Database: Alliance of Genome Resources disease annotations
Description: A basal ganglia disease characterized by the presence of abnormal calcium deposits of unknown cause in the brain; has symptom dementia, psychosis, mood swings and loss of acquired motor skills.
Identifier: DOID:0060230
Synonyms: Fahr disease
Parent terms: is a calcinosis; is a basal ganglia disease
Child terms with annotated genes: Aicardi-Goutieres syndrome (9); immunodeficiency 38 (1)
Evidence codes: IAGP association of genotype and phenotype; IEA electronic annotation

Associated genes (3):
- MYORG (myogenesis regulating glycosidase): implicated, IAGP | implicated via orthology, IEA based on Myorg (Mmu)
- PDGFRB (platelet derived growth factor receptor beta): implicated, IAGP | implicated via orthology, IEA based on Pdgfrb (Mmu)
- SLC20A2 (solute carrier family 20 member 2): implicated, IAGP | implicated via orthology, IEA based on Slc20a2 (Mmu)

Associated genes: implicated, IAGP (6):
- CMPK2 (cytidine/uridine monophosphate kinase 2)
- JAM2 (junctional adhesion molecule 2)
- NAA60 (N-alpha-acetyltransferase 60, NatF catalytic subunit)
- PDGFB (platelet derived growth factor subunit B)
- RRP12 (ribosomal RNA processing 12 homolog)
- XPR1 (xenotropic and polytropic retrovirus receptor 1)

Further genes annotated to more specific terms (10):
LSM11 RNASEH2B TREX1 SAMHD1 ISG15 ADAR RNU7-1 RNASEH2A RNASEH2C IFIH1
